Set: microtubule
Species: Homo sapiens
Database: Harmonizome dataset GO Cellular Component Annotations 2015
Description: Any of the long, generally straight, hollow tubes of internal diameter 12-15 nm and external diameter 24 nm found in a wide variety of eukaryotic cells; each consists (usually) of 13 protofilaments of polymeric tubulin, staggered in such a manner that the tubulin monomers are arranged in a helical pattern on the microtubular surface, and with the alpha/beta axes of the tubulin subunits parallel to the long axis of the tubule; exist in equilibrium with pool of tubulin monomers and can be rapidly assembled or disassembled in response to physiological stimuli; concerned with force generation, e.g. in the spindle. (Gene Ontology, GO_0005874)
Link: http://amigo.geneontology.org/amigo/term/GO:0005874
Set type: cellular component

Genes (354):
APC APC2 APOE APPBP2 ARFGEF2 ARHGAP4 ARHGEF2 ARL3 ARL6 ASPM AURKA AURKB AURKC AXIN1 AXIN2 BCAS3 BCL10 BICD1 BIRC2 BIRC3 BIRC5 BIRC7 BIRC8 CAMSAP1 CAPN6
CCT2 CCT3 CCT4 CCT5 CCT6A CCT7 CCT8 CDC16 CDC27 CDK1 CDK5RAP2 CENPE CEP162 CEP170 CEP170B CEP57 CEP57L1 CFAP20 CIMAP1D CKAP2 CLASP1 CLASP2 CLIP1 CLIP2 CLMP
CPAP CRHBP CSNK1D CSPP1 CUL3 CYLD CYP2A6 DCTN1 DCTN2 DCX DCXR DISC1 DLG1 DNAH1 DNAH10 DNAH11 DNAH12 DNAH14 DNAH2 DNAH3 DNAH5 DNAH6 DNAH7 DNAH8 DNAH9
DNAI1 DNAI2 DNAL4 DNM1 DNM2 DNM3 DPYSL2 DRC4 DVL1 DYNC1H1 DYNC1I1 DYNC1I2 DYNC1LI1 DYNC1LI2 DYNC2H1 DYNC2LI1 DYNLL1 DYNLL2 DYNLRB1 DYNLRB2 DYNLT1 DYNLT2 DYNLT3 EMD EML1
EML2 EML3 EML4 EML5 EML6 ENKD1 FAM110C FEZ1 FGF13 FIGN FKBP4 FMR1 FSD1 GABARAP GABARAPL1 GAS2L3 GRAMD2B GTSE1 HAUS1 HAUS2 HAUS3 HAUS4 HAUS5 HAUS6 HAUS7
HAUS8 HDAC3 HDAC6 HID1 HOOK1 HOOK2 HOOK3 HSPH1 IGBP1 INCENP INO80 INVS IQGAP1 JAKMIP1 KATNA1 KATNAL1 KATNAL2 KATNB1 KCNAB2 KIF11 KIF12 KIF13A KIF13B KIF14 KIF15
KIF16B KIF17 KIF18A KIF18B KIF19 KIF1A KIF1B KIF1C KIF20A KIF20B KIF21A KIF21B KIF22 KIF23 KIF24 KIF25 KIF26A KIF26B KIF27 KIF2A KIF2B KIF2C KIF3A KIF3B KIF3C
KIF4A KIF4B KIF5A KIF5B KIF5C KIF6 KIF9 KIFAP3 KIFC1 KIFC2 KIFC3 KLC1 KLC2 KLC3 KLC4 KLHL21 KLHL22 KNTC1 KRIT1 LRPPRC LRRC49 LZTS2 MACF1 MAP10 MAP1A
MAP1B MAP1LC3A MAP1LC3B MAP1LC3B2 MAP1LC3C MAP1S MAP2 MAP2K1 MAP2K2 MAP3K11 MAP4 MAP6 MAP6D1 MAP7 MAP7D1 MAP7D2 MAP7D3 MAP9 MAPRE1 MAPT MEFV MID1 MID1IP1 MID2 MTA1
MTUS1 MTUS2 NAIP NAV1 NCOR1 NDE1 NDEL1 NDRG1 NEIL2 NEK2 NEK6 NEK7 NICN1 NIN NINL NLRC4 NUDC NUMA1 NUSAP1 ODF2 PAFAH1B1 PARP4 PBXIP1 PCNT PLK1
POLB PRC1 PSRC1 PTPN20 RAB11A RACGAP1 RADIL RANBP10 RASSF1 RASSF3 RASSF5 RCC2 REEP2 REEP3 REEP4 RGS14 RMDN1 RMDN2 RMDN3 RP1 RUSC1 SAA1 SARM1 SCTR SELENOS
SEPTIN9 SERP1 SHROOM1 SHROOM2 SHROOM3 SIRT2 SKA1 SKA2 SKA3 SLC8A3 SNPH SNTB2 SPACA9 SPAG17 SPAG6 SPAST SPRY2 SRPRB SS18 STAU2 STIM1 STMN1 SYBU TBCA TBCB
TBCC TBCD TBCE TBL1X TBL1XR1 TCP1 TCP11L1 TEKT1 TEKT2 TEKT3 TEKT4 TEKT5 TMEM214 TPGS1 TPGS2 TPPP TPPP3 TPX2 TRIM54 TRIM55 TRIM63 TRPV4 TTLL1 TTLL3 TTLL9
TUBA1A TUBA1B TUBA1C TUBA3E TUBA4A TUBAL3 TUBB TUBB1 TUBB2A TUBB2B TUBB3 TUBB4A TUBB4B TUBB6 TUBB8 TUBD1 TUBE1 TUBG1 TUBG2 TUBGCP2 TUBGCP3 TUBGCP4 TUBGCP5 TUBGCP6 WDR47
WHAMM XIAP ZNF207 ZW10
